Set: Oxysterols derived from cholesterol
Species: Homo sapiens
Database: Harmonizome dataset WikiPathways Pathways 2024
Link: https://www.wikipathways.org/pathways/WP4545.html
Set type: pathway
Association: protein-pathway associations from curated pathways
Measurement: association by literature curation

Genes (51):
ESR1, ACOT11, RORC, CYP39A1, IL17F, CYP7B1, ESR2, AMACR, SULT2B1, SULT2A1, IL17D, CYP27A1, SCP2, CH25H, BAAT, ACOT6, NR1I2, CYP8B1, IL17B, ACOT7, ACOT13, ACOT4, SLC27A5, ACOT1, DHCR7,
ACOT12, AKR1D1, ACOT9, SLC27A2, ACOT2, IL25, CYP46A1, LBP, EBP, GPR183, HSD11B2, IL17A, EPHX2, AKR1C4, HSD3B7, HSD11B1, DBP, IL17C, ACOT8, INSIG1, CYP3A4, ACOX2, CYP7A1, NR1H2, UGT3A1,
THEM5
